Organism: Homo sapiens
Source: ChEA3, ENCODE ChIP-seq library
Content: genes bound by the factor in one ENCODE ChIP-seq experiment

Putative targets (1802):
AAAS, AADAT, AAMP, AARS2, ABCA17P, ABCB7, ABCC10, ABCD2, ABCE1, ABHD8, ABLIM3, ABR, ACAD10, ACBD6, ACCS, ACKR3, ACOT13, ACOT4, ACP3, ACTL8, ACTR6, ACYP2, ADAM32, ADAMTS5, ADD2,
ADGRF3, ADGRG3, ADSL, ADSS2, AFF1, AFG2A, AGBL3, AGPS, AHCY, AK5, AKR1A1, ALAD, ALAS1, ALCAM, ALDH6A1, ALDH7A1, ALG10, ALG13, ALG5, ALKBH2, ALKBH3, ALKBH5, ALOXE3, AMFR, ANAPC7,
ANGPT2, ANGPTL1, ANKFY1, ANKHD1, ANKHD1-EIF4EBP3, ANKIB1, ANKRD1, ANKRD18DP, ANKRD22, ANKRD31, ANKRD44, ANKRD46, ANKRD52, ANKRD63, ANKS6, ANO3, ANP32B, ANTKMT, ANXA1, ANXA2P2, ANXA7, AP2A2, AP4E1, APBA3, APBB1IP,
APEX2, AQR, ARB2A, ARF4, ARF6, ARFGEF2, ARHGAP18, ARHGAP5, ARHGDIA, ARID5B, ARL2, ARL2-SNX15, ARL8B, ARMC10, ARMCX5-GPRASP2, ARPC1A, ARPP19, ARSA, ARV1, AS3MT, ASAH1, ASB8, ASF1A, ASPA, ASTE1,
ATAD1, ATG13, ATG16L1, ATMIN, ATN1, ATP10D, ATP1A1, ATP5ME, ATP5PD, ATP6V0B, ATP6V0D1, ATP6V0E2, ATP6V1G2, ATXN1L, ATXN7L1, AXIN1, B2M, B3GALT4, B3GLCT, B4GALNT1, B4GALT3, BAG1, BAG2, BAGE, BAGE2,
BAGE3, BAGE4, BAGE5, BAK1, BANF1, BANK1, BATF2, BBS1, BBS4, BCAP29, BCAR3, BCAS4, BCL2A1, BCL2L12, BCOR, BCRP2, BECN1, BET1, BICRA, BICRAL, BIRC3, BLM, BLZF1, BNC2, BNIP3L,
BOLL, BORCS5, BPGM, BRCA2, BRD7, BRF2, BRIX1, BRMS1, BTBD1, BTBD18, BTC, BTG1, BUB1B, C1D, C1QBP, C1QL4, C1S, C2CD5, CAB39, CAB39L, CACNG7, CALB2, CALCRL, CALHM5, CALM1,
CALR3, CAMK4, CAPN1, CAPS, CARD8-AS1, CASK, CASP10, CASP2, CASP3, CASP7, CASTOR3P, CATSPER4, CATSPERD, CATSPERG, CATSPERT, CAV1, CAVIN2, CBLN2, CBR4, CC2D2A, CCBE1, CCDC144NL, CCDC149, CCDC34, CCDC59,
CCDC63, CCDC69, CCDC7, CCDC77, CCDC80, CCDC88A, CCND1, CCNT1, CCZ1, CCZ1B, CD164, CD274, CD80, CD82, CDADC1, CDC123, CDC25B, CDC27, CDC37L1, CDC42SE1, CDCA8, CDH11, CDK17, CDK20, CDK6,
CDKL1, CDKN2A, CDKN2AIP, CDKN2B, CDKN2B-AS1, CDS2, CEBPA, CEBPB, CEBPZ, CELF1, CENPP, CENPW, CEP120, CEP20, CEP57L1, CERCAM, CES3, CETN4P, CGB1, CGB2, CGGBP1, CGRRF1, CHAC2, CHD2, CHD9,
CHEK2, CHMP5, CHMP6, CIAO3, CIB2, CIITA, CILK1, CITED2, CLDN6, CLK1, CLU, CLUHP3, CLUL1, CMTM3, CMTM4, CNIH1, CNNM1, CNNM3, CNOT2, CNOT7, CNPY2, CNPY3, COA3, COA5, COG2,
COG8, COIL, COL21A1, COL6A1, COL6A4P1, COLGALT1, COMMD2, COMMD6, COMMD9, COMTD1, COPS4, COPS8, COQ10A, COQ10B, COQ2, COQ4, COX16, CPAP, CPE, CPEB3, CPNE3, CPNE4, CPSF1, CPT1B, CRACR2A,
CRBN, CREB3L2, CREB3L4, CREBBP, CREG2, CREM, CRLF3, CRY1, CRYBA1, CSRNP3, CSTF2, CSTF3, CT45A1, CT45A6, CTNNB1, CTNND1, CTPS1, CTR9, CTSC, CUEDC2, CUL5, CWF19L2, CXCL10, CXCL2, CXCL3,
CYB5R5, CYCSP52, CYP39A1, CYRIB, DAB2, DAD1, DAPK3, DAZAP2, DBNDD1, DCAF12, DCDC2B, DCLRE1B, DCTN1, DDOST, DDX10, DDX20, DDX46, DDX47, DDX6, DDX60L, DEF8, DERL1, DET1, DGAT1, DGKD,
DGKH, DHFR2, DHRS7, DHX34, DHX8, DHX9, DIAPH2, DIP2B, DLC1, DLD, DMAC2, DMAP1, DNAAF10, DNAAF11, DNAH6, DNAJB4, DNAJC11, DNAJC12, DNASE1L2, DNMBP, DNMT3A, DNTTIP2, DOC2GP, DOP1A, DPEP3,
DPH2, DPM1, DPP8, DPP9, DPY19L1, DRC12, DRC2, DRG1, DSTYK, DTD1, DUSP11, DUSP12, DYNLL1, DYNLT5, DYRK3, EAPP, EARS2, ECHDC1, ECHDC2, ECI1, EDAR, EDEM2, EEF1AKMT2, EEF2, EFHD1,
EHD2, EI24, EID1, EID2B, EIF1AD, EIF2AK3, EIF2B1, EIF2B4, EIF2D, EIF3G, EIF3H, EIF4E2, EIF4EBP3, EIPR1, ELL, ELMOD1, ELOVL7, EMC9, EMID1, EMILIN2, ENDOG, ENOX1, ENTPD4, ENTPD7, EOMES,
EP300, EP400, EPC1, EPDR1, EPRS1, EPSTI1, ERAL1, ERCC5, ERI1, ERICH6, ERLIN2, ERMN, ERMP1, ERP29, ESCO1, ESR1, ESS2, ESYT2, EWSR1, EXD1, EXD3, EXOG, EXOSC1, EXOSC5, EXOSC8,
EXTL3, F2R, F5, FADS1, FAM131C, FAM133B, FAM161B, FAM162A, FAM171A2, FAM171B, FAM225A, FAM3C, FAM66B, FAM66C, FAM66D, FAM8A1, FANCG, FANCI, FASN, FASTKD5, FBLN1, FBXL13, FBXL7, FBXO43, FBXO46,
FBXO47, FBXO6, FBXO7, FBXO9, FBXW5, FBXW9, FCHO2, FEM1B, FGD6, FGF5, FGF7, FGFBP2, FHIP2A, FIBP, FITM2, FKBP5, FLNB, FLRT2, FLRT3, FNDC1, FNDC5, FNTB, FOXA3, FOXM1, FRG1,
FRMD4B, FSD1L, FTO, FUCA2, FUZ, FXN, FYN, FYTTD1, GAL3ST4, GALK2, GALNT14, GALNT16, GALNT4, GAMT, GAPDH, GAPVD1, GAR1, GATA6, GATAD1, GATB, GATC, GBA1, GCHFR, GDE1, GDF15,
GDPD1, GEM, GFM1, GGNBP1, GGT7, GHITM, GJC3, GLB1L3, GLIPR1L1, GLIPR1L2, GLTP, GLUD2, GMFB, GMPS, GNAS, GNB5, GNG2, GNL3, GNPDA1, GNPDA2, GOLM1, GOLM2, GOLPH3, GOLPH3L, GON4L,
GOT2, GPATCH2, GPBP1, GPCPD1, GPHA2, GPKOW, GPR160, GPR19, GPR3, GPSM2, GRAMD1C, GREB1L, GRIK4, GRIN3B, GRK4, GRM1, GRPR, GSPT1, GSTA4, GSTM4, GSTP1, GSTZ1, GTF2H2C, GTF2H2C_2, GTF2H3,
GTF3C4, GTPBP10, GTPBP4, GTSE1, GUCY1B1, GUCY2EP, GUK1, GUSBP1, GUSBP4, GUSBP5, GYG1, GYS1, H1-1, H1-5, H2AC17, H2AC20, H2AC6, H2BC10, H2BC15, H2BC17, H3-3B, H4C13, H4C2, H4C4, HAAO,
HACL1, HACL2, HADHA, HADHB, HARBI1, HARS1, HARS2, HAUS1, HAUS6, HAUS7, HBEGF, HBQ1, HEATR5A, HEBP2, HECTD2, HECW2, HELQ, HES1, HEXB, HEXIM2, HGF, HIBADH, HIF1AN, HIGD2B, HINT1,
HINT3, HIVEP2, HLCS, HM13, HMGB3P1, HMGN4, HMSD, HNRNPA2B1, HNRNPUL1, HOMER3, HOOK2, HOXC10, HOXC11, HOXD10, HOXD9, HS1BP3, HS3ST1, HS3ST3B1, HSD17B11, HSD17B6, HSPA2, HSPA4L, HSPH1, HTR1E, HTR7,
HTT-AS, HYCC2, IARS1, IBA57, IER2, IER3IP1, IFFO1, IFI27L2, IFI35, IFIT1, IFITM2, IFRD2, IFT38, IFT46, IFT57, IGBP1, IGF1, IK, IKBIP, IMPDH2, INKA2, INO80B, INO80B-WBP1, INO80C, INO80D,
INSYN2B, INTS1, INTS2, INTS9, IQGAP2, IRAK2, IRF1, IRF2, IRF9, IRS1, ISOC1, ITFG1, ITGA1, ITGA10, ITGA4, ITGB3, ITPK1, IWS1, IZUMO4, JADE2, JAK2, JDP2, JMJD1C, JPX, JTB,
KAT2B, KAT5, KAT6B, KCNC1, KCNF1, KCNJ11, KCNRG, KCNS1, KCNT1, KCTD12, KCTD16, KCTD18, KDELR1, KDM1A, KDM5C, KHDC1, KHDC4, KIAA0586, KIAA1191, KIF18A, KIF20B, KIF21A, KIF26B, KIF5B, KIF9,
KIFC3, KITLG, KIZ, KLF7, KLHDC2, KLHL18, KLHL27, KLHL3, KLHL4, KRABD5, KRIT1, KRT7, KY, KYAT1, LAMA2, LAMB2, LAMTOR5, LAYN, LCN10, LDB1, LGALS8-AS1, LIFR, LIMA1, LINC00240, LINC00254,
LINC00466, LINC02389, LIX1, LMBR1L, LMBRD1, LMCD1, LOXL1, LPAR1, LPGAT1, LRIG2, LRR1, LRRC15, LRRC20, LRRC36, LRRC42, LRRC4C, LRRC59, LRRC71, LRRC8A, LRRC8C, LRRC8C-DT, LRRK2, LRRN4CL, LRRTM3, LRWD1,
LTB4R2, LXN, LYPD6, LYPLAL1, LYRM2, LYSMD1, MAGEB2, MALL, MAMLD1, MAN2A2, MAP3K20, MAP3K6, MAP4K2, MAP4K5, MAPK14, MAPK1IP1L, MAPKBP1, MAPT, MARCHF3, MARCHF5, MARCHF7, MARVELD2, MAST1, MAT1A, MAT2A,
MATK, MAU2, MAX, MB, MB21D2, MBD2, MBTPS2, MCFD2, MCM3AP-AS1, MDC1, MDM2, MDP1, MEAF6, MED12L, MED17, MED21, MED23, MED25, MED28, MED4, MEGF10, MELTF-AS1, MEP1B, MEST, MESTIT1,
METTL15, METTL2A, METTL2B, MGAT2, MICAL1, MICALL1, MICU2, MIEN1, MIMS1, MINDY2, MINDY4, MIR100HG, MIR1281, MIR1322, MIR1469, MIR155HG, MIR197, MIR199A2, MIR22, MIR2277, MIR22HG, MIR23A, MIR24-2, MIR29A, MIR301A,
MIR3175, MIR3188, MIR3196, MIR3200, MIR320D1, MIR330, MIR34C, MIR3619, MIR3655, MIR3939, MIR4289, MIR4469, MIR449C, MIR4515, MIR4643, MIR585, MIR599, MIR7-3, MIR888, MIS18BP1, MITD1, MKNK2, MKS1, MLLT11, MMAA,
MME, MMP10, MMP19, MN1, MNMIP1, MOB1B, MOB3B, MOGS, MORN4, MPPED2, MREG, MRM1, MRPL12, MRPL13, MRPL17, MRPL23, MRPL30, MRPL34, MRPL38, MRPL40, MRPL44, MRPL53, MRPL55, MRPL58, MRPS10,
MRPS16, MRPS2, MRPS31, MRPS33, MRRF, MS4A15, MT1DP, MTARC1, MTCH2, MTDH, MTHFD1L, MTIF2, MTMR6, MTMR9, MVD, MYBL1, MYH10, MYH7B, MYO1D, MYSM1, N4BP1, N4BP2, NAA38, NAAA, NABP2,
NADK2, NAGLU, NANP, NAPB, NAPEPLD, NAT10, NBL1, NBN, NBPF10, NCBP2, NCEH1, NCKAP1, NCKIPSD, NCOA3, NCOA4, NCOA5, NCOR1, NCSTN, NDC1, NDST2, NDST3, NDST4, NDUFA2, NDUFAB1, NDUFB11,
NDUFB3, NDUFB7, NDUFS4, NDUFV1, NEAT1, NECAP2, NEDD4, NEFL, NEK3, NEK4, NEK5, NEK7, NELFA, NEURL3, NFASC, NFKBIA, NFKBIL1, NFS1, NGDN, NID1, NIP7, NIPSNAP2, NKIRAS1, NLE1, NLRX1,
NMB, NME7, NMT2, NMUR1, NNMT, NOB1, NOL11, NOL7, NOL8, NOM1, NOMO1, NOMO2, NOMO3, NOP10, NOXA1, NPM2, NPPC, NPR1, NPR3, NR2C1, NR3C1, NR4A3, NRF1, NRIP2, NRTN,
NSL1, NSMAF, NSMCE1, NSMCE2, NSMCE4A, NSUN6, NUCB1, NUDCD2, NUDT21, NUDT6, NUP155, NUP205, NUP42, NUP43, NXF1, NXPH3, OAF, OAZ1, OCRL, ODAD1, ODAD3, OGA, OGFRL1, OGG1, OPA1,
OR2L13, OR51S1, OSBPL6, OSBPL7, OXTR, P4HTM, PACC1, PAG1, PAIP2, PAK6, PALLD, PALM3, PANK2, PARP3, PARP4, PBLD, PBRM1, PCCB, PCDH15, PCDHA2, PCDHA4, PCDHA6, PCDHAC1, PCDHB10, PCDHB12,
PCDHB13, PCDHB18P, PCDHB2, PCDHB5, PCDHB7, PCDHB8, PCDHGA11, PCDHGA12, PCDHGA2, PCDHGC3, PCGF5, PCID2, PCNA, PCP4, PCSK5, PDCD11, PDCL3, PDE12, PDE4A, PDGFD, PDGFRB, PDLIM1, PDRG1, PDS5A, PDS5B,
PDZD9, PELI2, PERP, PF4V1, PFDN4, PFDN5, PFKFB2, PGAM1, PGBD2, PGD, PHKB, PHKG1, PIGF, PIGH, PIGK, PIH1D1, PIH1D2, PIK3IP1, PIN1, PIR, PJVK, PKN2, PKN3, PKP4, PLAU,
PLEKHJ1, PLOD3, PLSCR1, PMP22, PMPCB, PNPLA4, PNRC1, PODNL1, POFUT1, POLDIP3, POLE3, POLH, POLM, POLR1H, POLR2A, POLR2C, POLR2F, POLR2H, POLR2J, POLR2J3, POLR2J4, POLR2M, POLR3B, POM121, POMT2,
POP1, PPA2, PPARG, PPEF1, PPID, PPIH, PPIL6, PPM1H, PPM1K, PPME1, PPP1CA, PPP1CB, PPP1R14A, PPP1R15A, PPP1R37, PPP1R9A, PPP6C, PPT1, PRAME, PRDM1, PRDM4, PRDX5, PRELID1, PRELP, PRICKLE2,
PRKCA, PRKCG, PRKCQ, PRKRA, PRORP, PROSER1, PRPF18, PRPF40B, PRR16, PRSS12, PRSS30P, PRSS50, PSAT1, PSD3, PSG5, PSMB4, PSMB5, PSMB6, PSMC5, PSMD3, PSMD6, PSME3, PSMG2, PSPC1, PTGER1,
PTGR2, PTGS2, PTK2, PTP4A2, PTPN1, PTPRK, PTPRM, PTPRU, PXDNL, PXYLP1, PYGO2, QRFP, R3HCC1, RAB11A, RAB11FIP2, RAB14, RAB18, RAB1A, RAB21, RAB24, RAB3A, RAB6A, RABGGTA, RABGGTB, RAD1,
RAD51D, RAD54B, RAF1, RAMAC, RANBP9, RAPGEF6, RASGEF1C, RASGRP1, RBM18, RBM34, RBM48, RBPJ, RCAN2, RCC2, RECQL5, RERG, RETREG2, REXO2, RFESD, RFK, RFT1, RFXAP, RGPD8, RGS2, RGS7BP,
RGS9, RHBDD2, RHBDD3, RHOB, RHOJ, RIDA, RIF1, RINT1, RMDN1, RNASE8, RNASEH2A, RNASEH2B, RNF11, RNF123, RNF146, RNF149, RNF215, RNF216, RNF216P1, RNF224, RNF39, RNF43, RNFT1, RNLS, RNMT,
ROMO1, ROR1, RORA, RP2, RP9P, RPIA, RPL10A, RPL22L1, RPL23A, RPL26L1, RPL3, RPL36, RPL36A, RPL36A-HNRNPH2, RPL38, RPL5, RPL7A, RPL7L1, RPLP0, RPS15, RPS17, RPS20, RPS27, RPS29, RPS4X,
RPSA, RRP1, RRS1, RSF1, RSPH3, RSPO2, RUBCN, RUFY2, RUFY4, RUSC2, RWDD1, RWDD3, S100A13, SAAL1, SAE1, SAMD4A, SAMHD1, SAR1B, SARAF, SAYSD1, SBDS, SCAF8, SCAMP1, SCARA5, SCARNA13,
SCARNA2, SCG2, SCN2A, SCN3A, SCNM1, SCO1, SCO2, SCRN2, SDAD1, SDC1, SDHAP3, SEC14L1, SEC23B, SEC61B, SEC62, SECISBP2L, SELENOM, SEMA3A, SEMA3C, SEPSECS, SEPTIN2, SERPINI1, SERTAD2, SETBP1, SETD1A,
SETDB1, SF3A1, SF3A3, SFI1, SGCD, SGCE, SGCZ, SGK1, SGSM3, SH3BGRL3, SH3GLB1, SH3KBP1, SH3RF1, SH3RF2, SIKE1, SLAIN2, SLC14A1, SLC14A2, SLC16A14, SLC16A9, SLC19A1, SLC19A2, SLC22A17, SLC25A15, SLC25A18,
SLC25A35, SLC25A37, SLC25A38, SLC25A4, SLC25A44, SLC25A5-AS1, SLC25A51, SLC25A53, SLC27A2, SLC2A11, SLC30A5, SLC35B4, SLC35E4, SLC36A1, SLC37A2, SLC37A4, SLC38A4, SLC39A1, SLC39A9, SLC43A3, SLC44A3, SLC46A3, SLC48A1, SLC5A10, SLC60A2,
SLC6A15, SLC7A11, SLC9A8, SLC9B1, SLCO2B1, SLIT3, SLTM, SMAD3, SMARCC1, SMARCD1, SMCP, SMPDL3B, SMTNL2, SMUG1, SMYD3, SNAI1, SNAI3-AS1, SNAR-G1, SNAR-G2, SNHG11, SNHG12, SNHG20, SNHG7, SNORA17A, SNORA28,
SNORA33, SNORA3A, SNORD111B, SNORD12B, SNORD17, SNORD1C, SNORD50B, SNORD60, SNORD67, SNORD83B, SNRNP40, SNRPD1, SNRPD2, SNRPE, SNU13, SNX1, SNX13, SNX17, SNX19, SNX7, SOAT1, SOCS2, SORL1, SOS1, SOX13,
SP110, SPACA5, SPAST, SPATA24, SPATA2L, SPATA7, SPECC1, SPECC1L, SPEF1, SPEF2, SPIN1, SPOCD1, SPOCK1, SPP1, SPRYD4, SPTA1, SREK1IP1, SRF, SRM, SRP9, SRRM3, SRRT, SRSF10, SRSF3, SRSF4,
SRSF9, SSBP1, SSRP1, STARD10, STARD7, STEAP1, STEAP1B, STEAP2, STING1, STIP1, STK17B, STOML1, STOML3, STX3, STX8, STXBP3, STYK1, SUCLA2, SUGP1, SULF2, SUMF2, SV2B, SYCE3, SYNE2, SYS1,
SYT11, TAB1, TAF12, TAF13, TAF1C, TAF1D, TAFA2, TALDO1, TATDN3, TBC1D12, TBC1D19, TBCA, TBCK, TBPL2, TBX1, TCHP, TCTN3, TDRKH, TEN1, TEN1-CDK3, TENT5C, TERF2, TEX22, TFAM, TFPI,
THAP2, THEM5, THOC2, THUMPD1, TICAM2, TIGD4, TIMM8B, TIMM9, TINF2, TIPARP-AS1, TIPRL, TK1, TLCD1, TLE3, TLR1, TLR10, TLR6, TM2D3, TM9SF4, TMBIM1, TMC7, TMCO6, TMED1, TMED3, TMEM106B,
TMEM106C, TMEM107, TMEM120A, TMEM131L, TMEM18, TMEM184A, TMEM205, TMEM208, TMEM242, TMEM255B, TMEM39A, TMEM44, TMEM51, TMEM65, TMOD1, TMOD4, TMT1B, TMX1, TNFRSF10A, TNFRSF10B, TNFRSF19, TNFRSF21, TNPO3, TNS1, TOM1,
TOMM20L, TOMM22, TOMM5, TOMM7, TOPORS, TOX4, TP53I11, TP53RK, TPD52L1, TPH2, TPI1P2, TPPP3, TPST1, TPT1, TPTE2P1, TRA2A, TRA2B, TRAF3IP2, TRAF6, TRAM1, TRAPPC4, TRAPPC5, TRAPPC6B, TRHDE, TRIAP1,
TRIB1, TRIM3, TRIM37, TRIM52, TRIM59, TRIM61, TRIOBP, TRIP4, TRMT2A, TRO, TRPC4AP, TSHZ1, TSLIG3C, TSSK3, TSSK6, TTC32, TTC5, TTC7B, TTLL4, TTPAL, TUBA1A, TUBB2A, TUBBP5, TUBE1, TUBG1,
TUBGCP3, TUBGCP6, TULP3, TWSG1, TXN, TXNL1, TXNRD1, U2AF1, U2SURP, UACA, UBA6, UBA6-DT, UBAC1, UBAC2-AS1, UBAP1, UBAP2, UBE2L6, UBE2T, UBE2Z, UBE3D, UBFD1, UBL7, UBOX5, UBQLN1, UBR2,
UBXN2B, UFL1, ULBP1, ULK2, ULK3, UNC13B, UNC5B, UNC79, UQCRC1, UQCRH, USP15, USP2, USP25, USP37, USP38, USP42, USPL1, UTP23, UTP25, UTS2B, VCF1, VDAC2, VDR, VGLL4, VPS25,
VPS26C, VPS36, VPS37A, VPS37D, VPS45, VPS4A, VPS4B, VPS8, VTI1A, VTN, VWA1, WAC, WASHC5, WBP11, WDFY2, WDFY3-AS2, WDR18, WDR33, WDR35, WDR36, WDR41, WDR5B, WDR7, WDR70, WDR83OS,
WFDC10A, WIF1, WIPF2, WNK1, WNT2B, WRAP73, WRNIP1, XAF1, XRN2, XTBD1, XYLB, YARS2, YIPF5, YKT6, YTHDC1, YTHDC2, YTHDF2, ZAP70, ZBBX, ZBTB33, ZBTB45, ZBTB47, ZBTB8A, ZC3H12B, ZC3H12D,
ZC3H6, ZC3H7A, ZC3H7B, ZC3HAV1, ZC4H2, ZCCHC14, ZCCHC4, ZCCHC9, ZDHHC1, ZDHHC15, ZDHHC16, ZDHHC5, ZDHHC6, ZEB2, ZFAND4, ZFAND5, ZFC3H1, ZFP36, ZFP36L1, ZFP64, ZFTRAF1, ZFYVE1, ZFYVE19, ZIK1, ZKSCAN8,
ZMYM6, ZNF114, ZNF121, ZNF133, ZNF138, ZNF140, ZNF180, ZNF197, ZNF202, ZNF205, ZNF234, ZNF250, ZNF252P, ZNF256, ZNF260, ZNF266, ZNF268, ZNF280C, ZNF282, ZNF337, ZNF341, ZNF346, ZNF354B, ZNF384, ZNF398,
ZNF408, ZNF417, ZNF425, ZNF429, ZNF433, ZNF436, ZNF490, ZNF502, ZNF503, ZNF530, ZNF548, ZNF554, ZNF555, ZNF565, ZNF572, ZNF585A, ZNF589, ZNF593, ZNF594, ZNF607, ZNF611, ZNF622, ZNF627, ZNF638, ZNF646,
ZNF649, ZNF674, ZNF691, ZNF696, ZNF697, ZNF701, ZNF746, ZNF75A, ZNF765, ZNF770, ZNF772, ZNF781, ZNF783, ZNF785, ZNF786, ZNF8, ZNF814, ZNF815P, ZNF883, ZNHIT1, ZRANB2, ZRANB2-AS1, ZRSR2, ZSCAN12, ZSCAN21,
ZSCAN29, ZSWIM8

Experiment (factor, cell type, genome): CTCF FIBROBLASTOFDERMIS HG19
